# jejunum (part 2 of 3)

Organism: Sus scrofa
Source: TISSUES (Jensen lab), experiments channel; confidence from 1 to 5
Aspect: BrendaTissueOBO

The section of the small intestine that comprises the first two fifths beyond the duodenum and that is larger, thicker-walled, and more vascular and has more circular folds than the ileum.

Genes annotated directly: confidence 0, Array, continued:
VRK3, PIF1, SMAD3, CLDN18, DYNC1I2, ZNF48, SLC66A3, ZP3, PPID, GFOD1, ASAP1, HECTD4, CCDC177, VPS37D, SMYD5, APPL2, CD28, I3LA07_PIG, NKX3-1, MICALL1, CCBE1, TARS1, PHYHIP, MIR105-2, EIF1B,
HOXD4, RTRAF, UPTI, VANGL1, LOC100511340, STK32A, NUAK2, BIN3, GON7, I3L9Z6_PIG, OR5C1, HSD11B1, RAMAC, F1SMH2_PIG, CHODL, ALDH5A1, NPHP3, MANBA, WDR37, SNX11, VLDLR, ZC3H6, TNN, NOL8, PKN3,
PIK3R4, LOC100626604, ZNF668, SEZ6L, TMEM117, TDRD1, UTS2, SLC45A4, WDR24, FANCB, PPP1R35, CRADD, OLR1, NRIP2, AHSG, VCAN, ALDH4A1, A0A5G2R0J5_PIG, SATB1, RANBP17, PPP1R1A, JADE1, CCNJ, K7GLA3_PIG, CH25H,
SIRAL2, ABTB1, LGR4, PLK4, GABPB1, SNX10, DIP2B, GJB1, ZNF789, ANGEL2, SPRY3, ASNSD1, MET, SNAPC3, WFDC1, ESPL1, LFNG, VWF, SELENOT, RNF157, ZNF512, TAF11, CHST7, LOC100523076, RCBTB2,
SDF2L1, CASP8, BICDL2, HTRA3, ENTREP3, CC2D1B, PHF12, DDX23, AQP10, RAD54B, ITGAL, URGCP, EGFL7, F1RWE6_PIG, LOC100517649, CD209, CEP135, ALG2, SLC45A1, GLTPD2, LZTR1, SCN5A, LACTB2, CLN8, SLC47A2,
KIF3B, C9orf131, LOC100152712, GOLGA2, PLAAT3, SLC7A14, FAM177A1, MIR124A-2, HTT, MTFMT, SSRP1, CFAP73, C1QTNF7, LDLRAD1, VSTM4, PCDH19, MIR615, OLFM1, SLC39A8, SLC35A1, ARK2C, SAV1, SPRY2, CDH23, SCN8A,
CGNL1, PRKCZ, MRPL28, NR0B2, SRCIN1, DOK2, KRT72, TLL1, CORO6, STIM2, STRIP2, KCND3, SOWAHD, PHYKPL, ELMOD2, RAPGEF4, TMEM268, HHIPL1, RMC1, LOC100519674, TNFRSF19, SARNP, PKD2, RIPOR2, PILRA,
PLA2G12B, SNX21, GTF3A, SLC2A13, BGN, TRMT2B, XKRX, RBFOX2, RNF182, ZBTB16, NUP107, MIR187, GRB7, PSMD9, LOC100522263, SUFU, NTRK2, VAT1L, BAK1, SLC35D1, RAB20, PLCL2, LAMA3, P2RY14, TMEM44,
GDF9, RASSF8, SOCS1, GREB1L, KCNG4, ADCK1, A0A5G2QZE0_PIG, GET1, DNAJC7, TUBGCP3, GLI2, NGB, SFRP5, GADD45G, ACER2, PLCD1, SEMA4A, HDAC11, YLPM1, GANC, TRMT10B, PACS1, NUFIP1, SLC75A1, ADORA2A,
CTBP2, PREX2, NUP42, CLEC3B, MAMLD1, ENGASE, PDLIM2, MAN2C1, RCCD1, RPL22, XKR9, CLCN1, MIR652, TLE3, NKAP, LHX9, SPATA13, GPRASP3, ARHGEF7, MCM9, RTN4RL1, EMC9, A0A5G2R693_PIG, GGA2, DFFA,
ECHDC3, COASY, ACVRL1, RBSN, TRPC1, KDM6B, PRDM10, LRSAM1, INHBA, LOC100513415, ZNF777, OGG1, MIR34A, CPXM2, SIX2, PLCE1, LOC100155759, ADGRL3, GRIK3, MYO18B, NUDT14, FAM217B, FIGN, GOLGB1, RNF223,
COL19A1, ND6, SLCO5A1, AZIN2, TMEM242, PRR35, SENP2, DIP2C, NDUFS5, OSBPL5, AMELX, MEGF11, FAM193A, PLA2G1B, PIGL, MROH6, PM20D2, PPP1R13L, INIP, A0A287B5P1_PIG, RCN2, KIFC3, ORAI1, SLC25A27, RBM4B,
LOC100157950, CDADC1, TCEAL4, LOC100523913, ACKR5, BCL2L14, LCOR, LONRF1, JPH4, KCTD11, PPAT, CPNE8, SLU7, ZBTB18, HDAC8, TBCCD1, S100A10, SULT4A1, SFI1, ACSM5, MAGI2, ZDHHC18, FHDC1, CCDC125, UBR7,
MIR484, DBP, WEE2, SHISAL1, TEX14, PKMYT1, ZNF346, FUT1, TAGAP, RBM23, SCRN3, PTOV1, PPP1R9A, CCT8L2, HCST, TTC39B, GDPD2, LOC100152475, DEF6, PLA2G3, ZNF146, LOC100517545, NANS, PTPA, GARIN5A,
PNLIP, SYNE3, MANSC4, ZNF467, SLC67A2, SIRT1, RTP1, NDUFA1, RFTN1, MACO1, LONRF3, BDKRB2, CLEC2B, TFDP1, SEC31B, RCC1L, TMEM255B, HNRNPLL, SULF1, ATRIP, PTPN23, KIF24, SPICE1, GOPC, RUFY3,
FUT9, ARHGEF40, ARL11, CASR, ZIC3, COG5, SLC16A6, ANKRD27, TCEANC2, CEP85L, CAPRIN2, SLC13A4, TRAPPC12, ELAC1, TATDN1, QRSL1, SEMA4F, PTRH2, DNHD1, LOC106510297, MERTK, WBP2, WNK2, SAMSN1, SHPRH,
LOC100513362, HELQ, PLAUR, ASNS, PCSK9, KCNG2, UNC5D, RCBTB1, KCP, BCL7B, ADORA3, TNFRSF17, OLFML3, SOBP, SLC27A3, CHRNB1, PARD6G, OTULINL, CEP131, ENOX2, UACA, CHRDL2, CFAP65, FCN1, EMILIN2,
NUTF2, ZNF18, MAP3K8, TMEM158, METTL24, SERPINA3-2, WDHD1, EIF1AD, LRRC32, ABHD11, STX12, TRIM21, PFDN4, CDCA5, CLVS2, UCP3, KCNK15, EMCN, BET1, DISP2, FKBP14, DHRS7, MRM3, TUBGCP6, VIPAS39,
LOC100515042, VSX2, GPR15, SUSD4, CELSR3, TASOR2, DNAJB4, MYCT1, SYBU, FXYD7, LOC100156119, SLC25A40, TM4SF1, LDLRAD2, PTPRH, MID1IP1, DEDD2, MIR30D, LOC100153261, KLC4, TMEM208, ZFYVE27, NUAK1, ACTA1, OR52J3,
HEXIM1, TICAM1, MOK, ZFYVE26, EIF2AK1, ssc-miR-139-5p, CPED1, CSF2, IPO11, KCNC4, PAK1IP1, NEXN, SPATA2L, UTP14A, CHD1, LDB2, KCNJ14, PHF23, MRPS5, ACYP1, PSEN2, HAVCR1, BCKDHB, PKLR, FSCN1,
ZNF697, XPA, HOXB3, APH1B, ABITRAM, LOC100521140, ENTREP2, GATM, TAF5, LOC106505000, FAM221B, KRT82, ADPRH, INTS5, NUP54, C1H15orf61, GABRQ, ADPRS, SGO1, ZFP1, ZDHHC23, AVPI1, F1RXJ3_PIG, F1SSN1_PIG, TRMO,
ADAMTS9, ARHGAP27, CREB3L4, CIART, RANBP6, CUL7, AGTR2, ATXN7L2, PIANP, TTC24, PCDH1, HPS5, TMEM25, PRKRA, NLRC3, FMNL1, KNDC1, DHX36, TIPE3, JCAD, ITGA2B, UBE3A, CEP41, LOC100152873, DUSP13B,
SCML2, LOC100155088, WIPF3, ssc-miR-28-5p, ALKBH4, RLF, TNS2, ZNF143, USP2, SHB, MMP14, NUP188, KIF1C, ABCA6, IMMP2L, GEN1, PRRG1, LOC100620532, POU6F2, ASXL1, PRDM15, GC, FOXM1, DENND11, ARHGEF19,
SFRP2, F1RYF6_PIG, ELMO3, CGN, ADGRA2, CAVIN4, ASCL4, MDK, ATOH1, NDUFB3, CNTNAP5, FAM76B, C3orf18, NHSL3, SPC25, EFS, TMEM163, KCNJ11, SMG6, ZNF81, CPN1, RNF20, ANKZF1, ORC5, MPDZ,
FILIP1L, NICOL1, CCL17, TUBGCP4, C8G, HIBCH, BCAP29, DEPP1, GNAI1, CFAP20, PIDD1, BCL10, GDF11, NOXO1, KCNU1, LOC100154042, BCL6B, ODR4, RPRD1A, ATG4C, DIPK2A, PPP2R2C, NUP35, ABHD10, ASB15,
KATNB1, RCL1, KIF14, MIR149, PKP4, LOC100521877, NANOS1, COG2, METRNL, K7GRN6_PIG, IRGQ, SETDB1, MPG, HDGFL3, SLC34A2, C20orf194, NEFM, NFIL3, CCNQ, MEGF8, CBLN4, NME3, FGF12, TNPO2, CCN4,
STC2, POLR1E, TFCP2L1, ARHGAP36, MRPL36, ARID3B, PTCH1, LINGO1, TXNRD3, PRKAB1, METTL22, TAFA3, ST6GALNAC5, IGSF21, RAF1, NLGN1, FUBP3, TTC4, ZNF354B, EVI5, FEM1C, HSD17B2, SLC25A53, TRPV2, SP7,
LRRFIP2, ANKLE1, RBAK, DKK2, CHCHD4, NUDT5, LGALS1, ZNF622, RNF183, SGTB, ZW10, RP1L1, A1BG, ALDH16A1, RAB3B, GFI1B, MAMDC4, CDCA2, PCK2, UXT, NR2C1, PML, PDZD11, MASP1, RBBP9,
IFRD2, LIPT2, AGTR1, POLR1A, NLE1, SLC20A2, PEX14, PPP1R26, NDUFAF1, TUSC1, BLTP1, GAB2, ssc-miR-2366, MRPL2, GATA2, REV1, CCDC47, ABCA1, USP37, METTL2A, CELA2, ZNF287, RAMP1, CTSL, HPD,
HYAL2, MYLIP, CNST, PM20D1, PTPN22, LOC100520342, A0A5G2R6Z1_PIG, MSX1, KCNJ2, SLIT3, ARNT2, ZBTB35, STAG3, HMX2, PALS2, CMTR2, ATG16L1, TMEM185A, PLCH1, ASAP3, LYAR, ABHD14A, HK1, SLTM, POLR3B,
TLK2, TRIT1, ARHGEF1, SPAG1, NXPE3, CSPP1, KASH5, RASIP1, ME3, BHLHA15, CYP4A24, ADRA2A, EXOG, CEBPE, CDK11, NIPAL1, RAB4B, LOXL2, NENF, GREM2, PLEKHG3, CLEC14A, RIMS1, ZNF428, MYBBP1A,
MEOX1, ssc-miR-155-3p, SLC19A2, MRC2, CAPN3, HOXB8, CHAD, RIMBP2, VAV3, NQO1, KRT32, FITM1, RENBP, LOC102167001, DDX1, SERINC2, ITGB3, VPS8, RCAN3, SYT9, TMED5, TBC1D7, TUB, ZNF277, OR13C3,
MAML2, LOC100620277, IRF2BP1, E2F7, MYEF2, RPTOR, RDH14

Genes annotated directly: confidence 1, Array (4414):
A0A286ZHX0_PIG A0A286ZS34_PIG A0A287ATV8_PIG A0A287AW63_PIG A0A287AZS3_PIG A0A287B4H3_PIG A0A287B5Q2_PIG A0A287B6B5_PIG A0A287B6P1_PIG A0A287BGX5_PIG A0A287BQ31_PIG A0A5G2QE41_PIG A0A5G2QED1_PIG A0A5G2QG23_PIG A0A5G2QK97_PIG A0A5G2QQM5_PIG A0A5G2QSM7_PIG A0A5G2R0P8_PIG A0A5G2RBJ3_PIG A0A5G2RNA6_PIG A2M AAAS AAMP AAR2 AARS1
AASDH AATF ABAT ABCA5 ABCA7 ABCB6 ABCB8 ABCB9 ABCC10 ABCC2 ABCC9 ABCE1 ABCF3 ABHD12 ABHD13 ABHD17C ABHD3 ABHD5 ABHD6 ABI1 ABI3BP ABR ABRACL ABRAXAS2 ABTB3
ACAA2 ACACA ACADL ACADM ACADS ACADSB ACADVL ACAT1 ACAT2 ACBD3 ACBD5 ACER3 ACIN1 ACLY ACO1 ACOT13 ACOT7 ACOT8 ACOT9 ACP1 ACP6 ACSF2 ACSL1 ACSL4 ACSS2
ACSS3 ACTL6A ACTN1 ACTR1B ACTR8 ACVR1 ACVR1B ACVR2A ACVR2B ACY1 ADAM10 ADAM19 ADAM9 ADAMTS10 ADAMTS13 ADAP1 ADAR ADCK5 ADCY1 ADCY9 ADCYAP1R1 ADD1 ADGB ADGRA3 ADGRD1
ADGRG1 ADGRG6 ADGRL1 ADGRL2 ADH5 ADK ADO ADPRM ADSL ADTRP AEBP2 AFDN AFF4 AFG1L AFTPH AGA AGAP1 AGAP2 AGER AGK AGL AGMAT AGO1 AGO2 AGO4
AGPAT1 AGPAT3 AGPAT4 AGPAT5 AGR2 AGT AHCTF1 AHCY AHCYL1 AHCYL2 AHI1 AHNAK AHNAK2 AHR AICDA AIDA AIF1 AIFM1 AIFM2 AIG1 AK2 AKAP10 AKAP11 AKAP17B AKAP9
AKIRIN1 AKR1B1 AKTIP ALCAM ALDH1A3 ALDH2 ALDH3A2 ALDH6A1 ALG3 ALG8 ALKBH5 ALKBH6 ALMS1 ALOX5 ALPK1 ALS2 AMD1 AMDHD2 AMMECR1 AMN AMOT AMOTL1 AMT AMZ2 ANAPC1
ANAPC11 ANAPC13 ANAPC16 ANAPC2 ANAPC4 ANG ANGEL1 ANK2 ANK3 ANKFY1 ANKH ANKIB1 ANKLE2 ANKRD10 ANKRD12 ANKRD13C ANKRD16 ANKRD22 ANKRD28 ANKRD34C ANKRD40 ANKRD44 ANKRD49 ANKRD50 ANKS4B
ANLN ANO10 ANO9 ANOS1-2 ANP32A ANP32E ANTKMT ANTXR1 ANXA5 ANXA6 ANXA7 AP1B1 AP1S1 AP1S2 AP2A1 AP2B1 AP3S2 AP5S1 AP5Z1 APAF1 APBB2 APCDD1L APEH APEX2 APMAP
APOBEC1 APOBEC3B APOC3 APOD APOE AQP3 AQP8 ARAF ARAP2 ARF5 ARFGEF1 ARFGEF2 ARFGEF3 ARFIP1 ARG2 ARGLU1 ARHGAP12 ARHGAP15 ARHGAP17 ARHGAP21 ARHGAP25 ARHGAP30 ARHGAP31 ARHGAP32 ARHGAP4
ARHGAP42 ARHGDIB ARHGEF12 ARHGEF16 ARHGEF17 ARHGEF2 ARHGEF26 ARHGEF3 ARHGEF5 ARHGEF6 ARHGEF9 ARID1A ARID4A ARID5B ARIH2 ARL1 ARL15 ARL2 ARL4A ARL6IP5 ARL8B ARMC1 ARMCX2 ARMCX3 ARMH3
ARNT ARPIN ARRB1 ARSL AS3MT ASAH1 ASAP2 ASB1 ASB13 ASB6 ASB7 ASCC1 ASCC2 ASCC3 ASF1A ASF1B ASH1L ASH2L ASL ASPDH ASPHD2 ASPNAT ASTE1 ASXL2 ATAD2
ATAD2B ATE1 ATF2 ATF3 ATF6 ATF7 ATG13 ATG2B ATG3 ATG5 ATG7 ATG9A ATL2 ATN1 ATOSA ATP10D ATP11C ATP13A3 ATP1A4 ATP1B3 ATP23 ATP2B3 ATP2C1 ATP5F1E ATP5MF
ATP5MG ATP5MK ATP5PO ATP6AP2 ATP6V0A2 ATP6V0D1 ATP6V1B2 ATP6V1F ATP7A ATP8A1 ATP9A ATP9B ATPAF2 ATRAID ATRN ATRX ATXN1L ATXN2 ATXN3 ATXN7 ATXN7L3 AUH AUP1 AURKA AURKB
AUTS2 AVEN AZI2 B3GALNT2 B3GALT5 B3GNT5 B4GALNT2 B4GALT3 BABAM1 BABAM2 BACC1 BACE2 BACH1 BAG1 BAG2 BAG4 BAG5 BAIAP2 BAIAP2L1 BANK1 BASP1 BAX BAZ1A BAZ1B BAZ2A
BBC3 BBLN BBX BCAP31 BCAS3 BCAS4 BCAT1 BCAT2 BCKDK BCL11A BCL11B BCL2L1 BCL2L13 BCL3 BCL6 BCL7A BCL9 BCL9L BCLAF3 BCO2 BCOR BCR BDH2 BDP1 BECN1
BFAR BICC1 BICDL1 BICRAL BID BIN1 BLOC1S1 BLOC1S2 BLTP3A BLZF1 BMP2K BMP3 BMP4 BMP5 BMP7 BMPR1A BMS1 BNIP2 BOC BOD1 BOD1L1 BOLA1 BPHL BPI BPNT2
BRCA1 BRD10 BRD3 BRD4 BRD7 BRICD5 BRIX1 BROX BRPF1 BSCL2 BSDC1 BST1 BTAF1 BTBD1 BTBD9 BTD BTG1 BTNL2 BTRC BUB1B BUD13 BYSL C11orf52 C11orf54 C12orf4
C14H12orf43 C16orf72 C18orf25 C1GALT1 C1orf112 C1orf131 C1orf21 C1orf210 C1orf53 C1orf74 C1QL4 C1QTNF1 C1QTNF2 C1QTNF6 C2 C20orf27 C2CD2L C2CD5 C2orf76 C4A C4H1orf162 C5 C5orf24 C5orf30 C5orf51
C6H19orf33 C6orf62 C6orf89 C7 C7orf25 C8orf82 CA12 CAB39 CAB39L CABIN1 CABLES1 CACHD1 CACNG4 CACNG8 CADM1 CALCOCO1 CALCOCO2 CALD1 CALU CAMK2D CAMK2G CAMKK2 CAMTA2 CAND1 CAPN15
CAPN2 CAPN5 CAPZA1 CAPZA2 CARD10 CARD19 CARF CARHSP1 CARMIL1 CARNMT1 CASC3 CASK CASP10 CASP6 CASP8AP2 CASP9 CASTOR1 CASZ1 CATSPER2 CAVIN2 CAVIN3 CBFA2T2 CBL CBR4 CBX4
CBX5 CCAR2 CCDC120 CCDC127 CCDC149 CCDC39 CCDC43 CCDC50 CCDC6 CCDC69 CCDC71L CCDC82 CCDC88C CCDC90B CCDC93 CCDC97 CCHCR1 CCK CCL11 CCL19 CCL24 CCL4 CCM2 CCNB2 CCNC
CCNDBP1 CCNG1 CCNG2 CCNH CCNI CCNK CCNL2 CCNT1 CCPG1 CCR9 CCRL2 CCSAP CCT2 CCT3 CCT4 CCT5 CCT6A CCT7 CCT8 CD109 CD180 CD19 CD1D CD22 CD226
CD247 CD276 CD302 CD36 CD3E CD3G CD4 CD40 CD44 CD48 CD55 CD58 CD63 CD68 CD69 CD72 CD83 CD84 CD8A CD99L2 CDAN1 CDC14A CDC20 CDC25B CDC26
CDC34 CDC42BPA CDC42EP3 CDC42EP4 CDC42SE1 CDC5L CDC6 CDC7 CDC73 CDCA7 CDCA7L CDCP1 CDH22 CDK1 CDK10 CDK12 CDK13 CDK16 CDK18 CDK19 CDK20 CDK2AP1 CDK5RAP2 CDK5RAP3 CDK6
CDK7 CDK8 CDK9 CDKN1A CDKN1B CDKN2A CDKN2AIP CDKN2B CDKN2C CDKN3 CDS1 CDX2 CDYL CEBPA CEBPG CEBPZ CELF2 CELSR1 CENATAC CENPA CENPC CENPE CENPF CENPI CENPK
CENPM CENPV CENPW CEP104 CEP164 CEP192 CEP20 CEP295 CEP350 CEP85 CEP95 CERS5 CERS6 CFB CFI CFP CFTR CHCHD10 CHCHD3 CHCHD5 CHD2 CHD4 CHD6 CHD8 CHEK1
CHGA CHI3L1 CHIC1 CHIC2 CHMP2A CHMP2B CHMP3 CHMP4A CHMP4B CHMP4C CHMP5 CHN2 CHORDC1 CHPT1 CHRDL1 CHST10 CHST11 CHST15 CHST2 CHST3 CHST4 CHSY1 CHUK CHURC1 CIAO2B
CIAPIN1 CIC CIDEC CIITA CILK1 CINP CISD3 CISH CITED1 CITED2 CIZ1 CKAP2 CKAP2L CKM CLASP2 CLASRP CLCN3 CLCN5 CLDN1 CLDN11 CLDN15 CLDN23 CLDN5 CLDN7 CLEC16A
CLIC4 CLIP1 CLK1 CLK2 CLMB CLMN CLNS1A CLOCK CLPB CLPTM1 CLPTM1L CLPX CLRN3 CLSTN1 CLU CLUH CMAH CMAS CMKLR1 CMPK2 CMTM6 CMTM7 CMTR1 CNDP1 CNN3
CNNM3 CNNM4 CNOT11 CNOT2 CNOT3 CNOT4 CNOT7 CNPPD1 CNPY2 CNPY3 CNR2 CNRIP1 CNTF CNTLN COA4 COBLL1 COG1 COG4 COG6 COG7 COG8 COL11A2 COL18A1 COL1A2 COL22A1
COL2A1 COL3A1 COL5A1 COL5A2 COL6A5 COMMD1 COMMD4 COMTD1 COPB2 COPG2 COPS2 COPS3 COPS4 COPS5 COPS7A COPS8 COPS9 COQ10B COQ2 COQ4 COQ5 COQ6 COQ9 CORO1C COX10
COX15 COX17 COX5B COX6B1 COX7A1 COX7C CPD CPE CPEB2 CPEB3 CPEB4 CPLX1 CPNE1 CPNE3 CPO CPOX CPSF3 CPSF4 CPSF6 CPT1B CRACD CRAMP1 CRAT CRB2 CRBN
CREB1 CREB3 CREB3L2 CREB5 CREBBP CREBRF CREBZF CREG1 CREM CRHR1 CRIM1 CRISPLD2 CRKL CRLF3 CRYBB3 CRYBG1 CRYGN CRYL1 CRYZ CRYZL1 CSDC2 CSF1 CSF2RB CSF3R CSGALNACT2
CSK CSMD1 CSNK1G2 CSNK2A2 CSRNP1 CSRNP3 CSRP2 CSTF1 CSTF3 CTDNEP1 CTDSP2 CTDSPL CTF1 CTH CTIF CTNS CTPS2 CTSA CTSO CTTNBP2NL CUEDC2 CUL1 CUL2 CUL4B CUTA
CUX2 CWC25 CWF19L1 CWF19L2 CXADR CXCL10 CXCL11 CXCL13 CXCL16 CXCR4 CXCR5 CXorf21 CXXC1 CYB561 CYB5A CYB5R1 CYBC1 CYGB CYLD CYP21A1 CYP2A19 CYP2J34 CYP4F52 CYP51A1 CYRIA
CYRIB CYSRT1 CYTH2 CYTH4 CYTIP CZIB DAAM1 DAAM2 DAB2 DAB2IP DACT2 DAG1 DAGLA DALRD3 DAO DAP3 DAPP1 DARS1 DAZAP1 DBNL DBT DCAF1 DCAF11 DCAF12 DCAF17
DCAF6 DCAF8 DCAKD DCHS1 DCP1A DCT DCTD DCTN1 DCTN2 DCTN5 DCUN1D3 DCUN1D5 DDAH1 DDHD1 DDHD2 DDIT3 DDR2 DDX10 DDX18 DDX21 DDX28 DDX3X DDX42 DDX47 DDX50
DDX52 DDX54 DDX60 DECR1 DECR2 DEDD DEF8 DEGS2 DEK DELE1 DENND1A DENND4A DENND4C DENND5A DENND6A DEPDC5 DERL1 DERL3 DES DESI1 DESI2 DET1 DGCR8 DGKA DGKD
DGKE DGKH DGKQ DHCR7 DHDDS DHFR DHRS1 DHRS3 DHX15 DHX16 DHX32 DHX35 DHX37 DHX58 DIABLO DIAPH2 DIAPH3 DICER1 DIMT1 DIPK1A DISP1 DLAT DLD DLG1 DLG5
DLGAP4 DLGAP5 DLK2 DLL1 DLST DMPK DMTF1 DNAJA1 DNAJA3 DNAJB2 DNAJB3 DNAJB9 DNAJC1 DNAJC10 DNAJC13 DNAJC15 DNAJC16 DNAJC21 DNAJC22 DNAJC8 DNM3 DNMBP DNMT3B DNPEP DNTTIP2
DOC2A DOCK1 DOCK10 DOCK11 DOCK2 DOCK5 DOCK7 DOK1 DOLPP1 DONSON DOP1A DPAGT1 DPCD DPF2 DPM1 DPP6 DPP7 DPP8 DPP9 DPT DPY19L3 DPYD DPYSL2 DQX1 DR1
DRAM2 DRAXIN DRG1 DROSHA DSP DTD1 DTL DTNA DTNB DTNBP1 DTX3L DUS1L DUSP1 DUSP10 DUSP11 DUSP12 DUSP16 DUSP18 DUSP2 DUSP4 DVL1 DXO DYNC1LI1 DYNC1LI2 DYRK1B
DYRK2 DYRK3 E2F3 E2F4 EAF2 EAPP EBAG9 EBF3 EBP ECE1 ECH1 ECHDC1 ECHS1 ECI2 ECM1 ECPAS ECRG4 EDC3 EDC4 EDDM3B EDEM3 EDNRB EDRF1 EED EEF1AKMT3
EEF1D EEF2 EEFSEC EEIG2 EFCAB14 EFEMP1 EFHD1 EFNA1 EFNA4 EFNB2 EFR3A EFTUD2 EGFL8 EGFR EGLN1 EGLN3 EHD1 EHD4 EHHADH EHMT2 EI24 EIF1 EIF1AY EIF2AK2 EIF2B1
EIF2B2 EIF2B5 EIF2S1 EIF3A EIF3D EIF3E EIF3I EIF3J EIF4A3 EIF4E EIF4E3 EIF4EBP1 EIF5B ELF1 ELF2 ELF3 ELF4 ELL ELL3 ELMO2 ELN ELOA ELOB ELOVL1 ELP2
ELP3 EMC1 EMC10 EMC2 EMC3 EMC4 EMC8 EMG1 EML4 EMP2 EMP3 EMSY EN2 ENAH ENOPH1 ENPP1 ENPP2 ENPP4 ENPP7 ENSA ENTPD1 ENTPD4 ENTPD5 ENTPD6 ENTPD8
EP300 EP400 EPAS1 EPB41 EPB41L1 EPB41L3 EPC1 EPC2 EPHA2 EPHA4 EPHA5 EPHB2 EPHX2 EPS15 EPS8 ERAL1 ERBB2 ERBB3 ERBB4 ERC1 ERG ERGIC1 ERGIC3 ERH ERI3
ERLEC1 ERLIN2 ERMP1 ERO1A ERP29 ESCO1 ESCO2-2 ESS2 ESYT1 ESYT2 ETFA ETFB ETFDH ETS2 ETV3 EVI2B EXD3 EXO1 EXOC5 EXOC6B EXOC7 EXOSC10 EXOSC4 EXOSC6 EXOSC8
EXOSC9 EXPH5 EXTL3 EYA1 EYA3 F10 F1RHI4_PIG F1RIK6_PIG F1RJS7_PIG F1RW79_PIG F1RXG7_PIG F1S0K0_PIG F1S7L1_PIG F1SCQ0_PIG F1SDC8_PIG F1SF13_PIG F8 F8A1 FA2H FAABTP FAAH FADS6 FAF1 FAIM2 FAM114A2
FAM120A FAM120B FAM120C FAM135A FAM13A FAM13C FAM168A FAM171B FAM174B FAM204A FAM20B FAM234A FAM3C FAM53B FAM76A FAM89A FAM8A1 FANK1 FAR1 FAR2 FARP1 FARSB FAS FASTKD4 FAXC
FBH1 FBLN1 FBN1 FBP1 FBP2 FBRSL1 FBXL19 FBXL3 FBXL4 FBXO11 FBXO28 FBXO30 FBXO32 FBXO33 FBXO48 FBXO5 FBXO9 FBXW11 FBXW4 FBXW5 FCAMR FCER1G FCF1 FCGR2B FCHO2
FCHSD2 FCMR FCRLA FCSK FDPS FEN1 FERMT2 FEZ2 FGD1 FGD3 FGD4 FGD6 FGFR1OP2 FGFR2 FGFR3 FGL2 FGR FHIP1B FHIP2A FHL3 FHOD3 FICD FIP1L1 FIS1 FKBP10
FKBP15 FKBP3 FKBP4 FKBP5 FLRT3 FLT1 FLT3 FLVCR1 FMNL2 FMO5 FMR1 FNBP1 FNBP1L FNDC3A FNDC3B FOXE3 FOXJ1 FOXJ3 FOXN2 FOXN4 FOXO4 FOXP3 FOXP4 FOXQ1 FPGS
FRAS1 FRK FRMD4A FRMD6 FRRS1 FRS2 FRY FSD1L FUCA1 FUCA2 FUNDC1 FUNDC2 FUOM FURIN FUT2 FXR1 FXYD5 FXYD6 FYB1 FYRD1 FYTTD1 FZD4 G2E3 GAB1 GABARAPL2
GABBR1 GAK GALE GALK1 GALK2 GALM GALNS GALNT1 GALNT10 GALNT2 GALNT3 GALNT7 GALR3 GALT GAMT GAN GAP43 GAPVD1 GARRE1 GARS1 GART GAS2L3 GATA3 GATA5 GATA6
GATAD2B GATC GBA1 GBA3 GBF1 GCA GCG GCLC GCLM GCN1 GCNT3 GCSAM GDAP2 GFAP GFRA1 GFUS GGA1 GGACT GGCX GGNBP2 GGT1 GGT7 GHRHR GID8 GIGYF1
GIMAP6 GINM1 GIT1 GIT2 GJA1 GK GLA GLB1L GLCCI1 GLCE GLIPR1 GLIPR2 GLIS2 GLIS3 GLO1 GLRX3 GLRX5 GLS GLT8D1 GLUL GLYCTK GLYR1 GM2A GMCL1 GMDS
GMNN GMPPA GMPR GMPR2 GNA12 GNAI3 GNAZ GNB2 GNG10 GNL2 GNL3L GNLY GNPTAB GNPTG GOLGA1 GOLGA3 GOLGA4 GOLGA7 GOLIM4 GOLM2 GORASP1 GORASP2 GOT1 GP1BB GPAA1
GPAM GPANK1 GPAT3 GPATCH2L GPBP1 GPBP1L1 GPC6 GPCPD1 GPD2 GPER1 GPM6B GPR107 GPR108 GPR137B GPR155 GPR160 GPR183 GPR52 GPR55 GPR82 GPRIN1 GPS2 GPSM3 GPT GPT2
GPX4 GRAMD1A GRAMD1B GRAMD1C GRAMD2A GRAMD4 GRAP GRB2 GREM1 GRHPR GRIA3 GRIFIN GRIN2C GRIPAP1 GRSF1 GRTP1 GSDMD GSG1L GSK3A GSKIP GSPT1 GSTA4 GSTK1 GSTO1 GTF2A1
GTF2B GTF2E2 GTF2I GTF2IRD1 GTF3C4 GTF3C5 GTPBP1 GTPBP2 GTPBP4 GUCD1 GUCY1B1 GUSB GYG1 GYPC GYS1 GZMA-2 HACE1 HADHA HADHB HAMP HAND2 HAS1 HAT1 HAUS6 HAX1
HBB HBS1L HCCS HCFC1R1 HCFC2 HCLS1 HCN3 HDAC2 HDAC4 HDAC5 HDAC6 HDAC7 HDAC9 HDDC3 HDHD2 HEATR1 HEATR5A HEATR5B HEBP2 HECA HECTD1 HECTD2 HECTD3 HELLS HELZ
HEMK1 HEPACAM2 HEPH HERC1 HERC2 HERC4 HERC6 HES7 HEXA HEXD HGSNAT HHAT HHEX HHIP HHLA2 HIC2 HIF1AN HIGD1A HINT1 HIP1 HIP1R HIPK4 HIRA HIVEP1 HIVEP2
HKDC1 HLCS HM13 HMCES HMG20A HMGB2 HMGCL HMGCS1 HMGXB4 HMOX1 HMOX2 HMX3 HNF1A HNF1B HNMT HNRNPAB HNRNPD HNRNPDL HNRNPH3 HOOK3 HOPX HP HP1BP3 HPGD HPS3
HPSE2 HR HRH4 HS1BP3 HS2ST1 HS6ST1 HS6ST2 HSD17B10 HSD17B4 HSDL2 HSF4 HSPA14 HSPB6 HSPB8 HSPE1 HSPH1 HUS1 HVCN1 HYAL1 HYCC1 HYCC2 HYI HYKK HYOU1 HYPK
I3L7K4_PIG I3LFU3_PIG I3LKY7_PIG IAH1 IARS1 IARS2 IBTK ICA1L ID1 IDE IDH3A IDH3B IDS IER3IP1 IFI35 IFI44 IFIT1 IFIT2 IFIT5 IFNA1 IFRD1 IFT172 IFT46 IFT52 IGF1R
IGF2BP2 IGF2BP3 IGF2R IGFBP4 IGFBP5 IGFBP7 IGSF3 IHH IKBKB IKBKE IKZF5 IL13RA1 IL15RA IL17B IL17D IL17F IL17RA IL22RA1 IL2RG IL4R IL6ST ILDR1 ILK ILKAP IMMT
IMP4 IMPA1 ING2 ING4 INHA INO80 INO80D INPP4A INPP5A INPP5B INPP5D INPP5F INPP5J INPP5K INPPL1 INSIG1 INTS1 INTS12 INTS14 INTS3 INTS6 INTS8 INTS9 INVS IP6K1
IPO13 IPO5 IPO8 IPO9 IQCE IQGAP1 IQSEC1 IRAG1 IRAG2 IRAK1 IRAK2 IRAK3 IRAK4 IREB2 IRF1 IRF2 IRF6 IRF9 IRS1 ISG20L2 ITGA1 ITGA10 ITGA2 ITGA3 ITGA4
ITGA6 ITGAE ITGAV ITGB1 ITGB1BP1 ITGB2 ITGB4 ITIH5 ITPKC ITPR3 ITPRIP ITSN1 ITSN2 IVD IVNS1ABP JADE2 JAK2 JAML JARID2 JAZF1 JMJD6 JMJD8 JTB JUNB JUP
K7GKB8_PIG K7GNK3_PIG K7GSB8_PIG KALRN KANSL1 KANSL2 KANSL3 KAT14 KAT6A KAT6B KAT7 KAT8 KATNA1 KCNA3 KCNC2 KCNC3 KCNE5 KCNIP2 KCNJ8 KCNMA1 KCNMB1 KCNN3 KCNN4 KCTD2 KCTD20
KCTD5 KDELR1 KDELR3 KDM1A KDM1B KDM2A KDM3A KDM4A KDM4C KDM5A KDM5B KDM5C KDM6A KDM7A KDR KHDC4 KHK KHNYN KIAA0040 KIAA0930 KIAA1549 KIAA1671 KIAA2013 KIDINS220 KIF11
KIF13B KIF15 KIF16B KIF1B KIF20B KIF21B KIF2A KIF4A KIF7 KIFAP3 KIFBP KIRREL1 KIT KITLG KLF12 KLF13 KLF3 KLF4 KLF6 KLHDC10 KLHDC2 KLHDC3 KLHL18 KLHL2 KLHL22
KLHL24 KLHL28 KLHL42 KLHL5 KLHL9 KMT2C KMT2D KPNA3 KPTN KRAS KREMEN1 KRT10 KRT18 KRTCAP3 KSR1 KTI12 KTN1 KYAT3 KYNU LAMA2-2 LAMA4 LAMB1 LAMC1 LAMC2 LAMP1
LAMTOR1 LAMTOR3 LAMTOR4 LANCL2 LAPTM5 LARP4 LARP4B LAS1L LATS1 LCK LCORL LCP2 LDAH LDB1 LDHD LDLRAP1 LEMD3 LEPROT LETM1 LGALS7 LGALSL LHB-2 LHFPL1 LHFPL4 LHPP
LIAS LIG3 LIMD1 LIMD2 LIMS1 LIN37 LIN54 LIN7C LIPA LIPE LIPH LITAF LIX1L LMAN1 LMBR1 LMBRD1 LMBRD2 LMF1 LMNA LMNB2 LMO3 LMO4-2 LMO7 LMTK2 LNPEP
LNX2 LOC100152710 LOC100152824 LOC100152940 LOC100153205 LOC100153240 LOC100153340 LOC100153366 LOC100153468 LOC100154128 LOC100154179 LOC100154182 LOC100154757 LOC100154959 LOC100154979 LOC100155572 LOC100156664 LOC100156766 LOC100157018 LOC100157785 LOC100157955 LOC100158069 LOC100512195 LOC100512210 LOC100513346
LOC100513517 LOC100513863 LOC100514282 LOC100514909 LOC100515534 LOC100515551 LOC100515643 LOC100515837 LOC100517129 LOC100518170 LOC100519177 LOC100520042 LOC100521562 LOC100521688 LOC100522130 LOC100522225 LOC100522569 LOC100523079 LOC100523244 LOC100523310 LOC100524144 LOC100524431 LOC100524508 LOC100524855 LOC100524873
LOC100524999 LOC100525318 LOC100525471 LOC100621521 LOC100622590 LOC100622780 LOC100623255 LOC100624086 LOC100624131 LOC100624149 LOC100624152 LOC100624226 LOC100624329 LOC100625810 LOC100627167 LOC100736566 LOC100737265 LOC100737768 LOC100738642 LOC102158693 LOC102159861 LOC102161654 LOC102162486 LOC102164547 LOC102165849
LOC102166678 LOC106504189 LOC106506400 LOC106510284 LOC110255326 LOC110255360 LOC110255374 LOC110257159 LOC110257935 LOC110258087 LOC110258131 LOC110258581 LOC110258620 LOC110258642 LOC110259080 LOC110259162 LONP2 LPAR1 LPAR4 LPGAT1 LPIN3 LPP LRATD2 LRBA LRCH1
LRCH3 LRIG1 LRIG2 LRP10 LRP6 LRPAP1 LRPPRC LRR1 LRRC1 LRRC19 LRRC20 LRRC27 LRRC28 LRRC3C LRRC40 LRRC41 LRRC45 LRRC47 LRRC57 LRRC58 LRRC73 LRRC8A LRRC8B LRRIQ4 LRRK1
LRRN4 LRTM2 LRWD1 LSG1 LSM1 LSM14A LSM2 LSM3 LSM6 LSMEM2 LSR LTA LTBP1 LTBR LUC7L3 LXN LY75 LY9 LYN LYPLA1 LYST LYVE1 LYZL6 LZIC LZTFL1
LZTS1 LZTS2 M6PR MACC1 MAD2L1 MAD2L1BP MAD2L2 MADCAM1 MADD MAFF MAFK MAGED1 MAGI3 MAGT1 MAIP1 MAK16 MALT1 MAN1A1 MAN1A2 MANBAL MANEA MANF MAP1LC3B MAP2 MAP2K4
MAP3K1 MAP3K2 MAP3K21 MAP3K3 MAP3K7 MAP3K9 MAP4K1 MAP4K3 MAP4K4 MAPK14 MAPK4 MAPK6 MAPK8 MAPKAPK2 MAPKAPK3 MAPKAPK5 MAPKBP1 MARCHF5 MARCHF6 MARCKS MARF1 MARVELD3 MAST2 MASTL MAT2B
MATN4 MAU2 MAVS MAZ MBD5 MBD6 MBIP MBNL2 MBNL3 MBOAT2 MBOAT7 MBP MBTD1 MBTPS1 MBTPS2 MCAT MCCC2 MCEE MCFD2 MCM3AP MCM4 MCMBP MCRIP2 MCU MCUR1
MDM2 MDM4 ME2 MECP2 MED1 MED10 MED12 MED14 MED15 MED17 MED23 MED28 MED6 MED7 MED9 MEF2A MEGF6 MEGF9 MEMO1 MEPCE MESD MESP2 METAP1 METAP2 METTL16
METTL3 METTL4 METTL9 MEX3A MFAP3 MFGE8 MFN2 MFNG MFSD11 MFSD2A MFSD6 MFSD8 MGA MGAT3 MGAT5 MGLL MGMT MGP MGST2 MGST3 MIA3 MICAL1 MICAL2 MICAL3 MICALL2
MICU1 MID1 MIEF1 MIER3 MIF MIF4GD MIMS2 MINPP1 MIOS MIR105-1 MIR107 MIR1224 MIR130B MIR133B MIR1343 MIR181A-1 MIR182 MIR185 MIR192 MIR195 MIR210 MIR212 MIR23A MIR23B MIR27A
MIR320 MIR326 MIR338 MIR342 MIR370 MIR383 MIR503 MIR574 MIR7-2 MIR874 MIR935 MIS18BP1 MITF MKKS MKLN1 MKNK1 MKRN1 MLH1 MLLT10 MLXIP MMAB MMGT1 MMP12 MMP15 MMP2
MMS19 MMS22L MMUT MNAT1 MNDA MOB1B MON1A MON2 MORC2 MORF4L2 MOSPD1 MOSPD2 MOSPD3 MOV10 MPC2 MPDU1 MPHOSPH9 MPLKIP MPPE1 MPPED2 MPZL3 MRC1 MROH1 MRPL1 MRPL10
MRPL12 MRPL13 MRPL14 MRPL18 MRPL19 MRPL20 MRPL3 MRPL35 MRPL38 MRPL39 MRPL43 MRPL45 MRPL47 MRPL48 MRPL50 MRPL52 MRPL53 MRPS11 MRPS15 MRPS17 MRPS18A MRPS2 MRPS22 MRPS24 MRPS26
MRPS31 MRPS34 MRRF MRTFA MRTFB MS4A12 MSH2 MSH4 MSI2 MSL1 MSL2 MSRB3 MST1R MTA3 MTARC2 MTCH1 MTERF3 MTF1 MTF2 MTFP1 MTFR1 MTFR2 MTHFD1 MTHFD2L MTHFR

Identifier: BTO:0000657
Parent terms: part of small intestine
